# U5 snRNP

Organism: Homo sapiens
Source: Harmonizome dataset GO Cellular Component Annotations 2025
Set type: cellular component
Association: gene-cellular component associations from curated gene annotations
Measurement: association by literature curation

A ribonucleoprotein complex that contains small nuclear RNA U5. (Gene Ontology, GO_0005682)

Genes (18):
AAR2 CD2BP2 DDX23 PRPF18 PRPF6 PRPF8 SNRNP200 SNRNP40 SNRPB SNRPD2 SNRPD3 SNRPE SNRPF SNRPG SNRPN TSSC4 TXNL4A TXNL4B

Link: http://amigo.geneontology.org/amigo/term/GO:0005682
